Gene set: Heart Failure, Systolic
Species: Homo sapiens
Database: Harmonizome dataset HuGE Navigator Gene-Phenotype Associations
Set type: phenotype
Association: gene-phenotype associations by automated GWAS curation
Measurement: genetic association by text-mining

Genes (10):
ADRA2C, NPPB, ACE, MMP2, MMP1, ADRB1, MMP3, AGT, CMA1, MMP9
